Relations of Homo sapiens PHF20 in curated interaction databases, through Pathway Commons

PHF20 interacts with ATN1 (BioGRID) [PMID 24981860]; CXXC1 (BioGRID) [PMID 24981860]; DDX42 (BioGRID) [PMID 22939629]; H3C1 (IntAct/BioGRID) [PMID 16415788, 22449972, 33097091]; H3C10 (IntAct/BioGRID) [PMID 16415788, 22449972, 33097091]; H3C11 (IntAct/BioGRID) [PMID 16415788, 22449972, 33097091]; H3C12 (IntAct/BioGRID) [PMID 16415788, 22449972, 33097091]; H3C2 (IntAct/BioGRID) [PMID 16415788, 22449972, 33097091]; H3C3 (IntAct/BioGRID) [PMID 16415788, 22449972, 33097091]; H3C4 (IntAct/BioGRID) [PMID 16415788, 22449972, 33097091]; H3C6 (IntAct/BioGRID) [PMID 16415788, 22449972, 33097091]; H3C7 (IntAct/BioGRID) [PMID 16415788, 22449972, 33097091]; H3C8 (IntAct/BioGRID) [PMID 16415788, 22449972, 33097091]; H4C1 (IntAct/BioGRID) [PMID 16415788, 22449972, 30804502]; H4C11 (IntAct/BioGRID) [PMID 16415788, 22449972, 30804502]; H4C12 (IntAct/BioGRID) [PMID 16415788, 22449972, 30804502]; H4C13 (IntAct/BioGRID) [PMID 16415788, 22449972, 30804502]; H4C14 (IntAct/BioGRID) [PMID 16415788, 22449972, 30804502]; H4C15 (IntAct/BioGRID) [PMID 16415788, 22449972, 30804502]; H4C16 (IntAct/BioGRID) [PMID 16415788, 22449972, 30804502]; H4C2 (IntAct/BioGRID) [PMID 16415788, 22449972, 30804502]; H4C3 (IntAct/BioGRID) [PMID 16415788, 22449972, 30804502]; H4C4 (IntAct/BioGRID) [PMID 16415788, 22449972, 30804502]; H4C5 (IntAct/BioGRID) [PMID 16415788, 22449972, 30804502]; H4C6 (IntAct/BioGRID) [PMID 16415788, 22449972, 30804502].
PHF20 interacts with H4C8 (IntAct/BioGRID) [PMID 16415788, 22449972, 30804502]; H4C9 (IntAct/BioGRID) [PMID 16415788, 22449972, 30804502]; HCFC1 (BioGRID) [PMID 24981860]; HCFC2 (BioGRID) [PMID 24981860]; HNRNPA2B1 (IntAct/BioGRID) [PMID 30021884]; KANSL1 (IntAct/BioGRID) [PMID 24981860, 28514442, 33961781]; KANSL2 (IntAct/BioGRID) [PMID 24981860, 28514442, 33961781]; KANSL3 (IntAct/BioGRID) [PMID 24981860, 28514442, 33961781]; KAT14 (BioGRID) [PMID 24981860]; KAT8 (IntAct/BioGRID) [PMID 20479123, 24981860, 28514442, 33961781]; KMT2A (BioGRID) [PMID 24981860]; KMT2B (BioGRID) [PMID 24981860]; KMT2C (BioGRID) [PMID 24981860]; LIG1 (BioGRID) [PMID 33097091]; MBIP (BioGRID) [PMID 24981860]; MCRS1 (IntAct/BioGRID) [PMID 24981860, 28514442, 33961781]; MEN1 (BioGRID) [PMID 24981860]; MOV10 (BioGRID) [PMID 22658674]; MYC (IntAct) [PMID 21150319]; NXF1 (BioGRID) [PMID 22658674]; PATL1 (BioGRID) [PMID 22939629]; PHF20L1 (BioGRID) [PMID 24981860]; POLE3 (BioGRID) [PMID 26344197]; PTPN14 (IntAct/BioGRID) [PMID 28514442, 33961781]; RERE (BioGRID) [PMID 24981860].
PHF20 interacts with RIGI (BioGRID) [PMID 32513696]; SETD1A (BioGRID) [PMID 24981860]; SETD1B (BioGRID) [PMID 24981860]; SGF29 (BioGRID) [PMID 24981860]; SLC22A4 (BioGRID) [PMID 33961781]; TADA3 (BioGRID) [PMID 24981860]; TFG (IntAct/BioGRID) [PMID 26496610]; TP53 (BioGRID) [PMID 22864287]; TRIM25 (BioGRID) [PMID 29117863]; UBE2K (IntAct/BioGRID) [PMID 26496610]; VIRMA (BioGRID) [PMID 29507755]; WDR5 (IntAct/BioGRID) [PMID 15960975, 24981860, 27705803]; YEATS2 (BioGRID) [PMID 24981860]; ZNF608 (BioGRID) [PMID 24981860]; ZNF609 (BioGRID) [PMID 24981860]; ZZZ3 (BioGRID) [PMID 24981860].
PHF20 is in a complex with ASH2L (CORUM) [PMID 15960975]; C17orf49 (CORUM) [PMID 15960975]; CHD8 (CORUM) [PMID 15960975]; E2F6 (CORUM) [PMID 15960975]; HCFC1 (IntAct/CORUM) [PMID 14681455, 15960975, 20018852, 24244196, 24788516, 25971333]; HSPA4 (CORUM) [PMID 15960975]; INO80C (CORUM) [PMID 15960975]; KANSL1 (IntAct/CORUM) [PMID 14681455, 15960975, 20018852, 24244196, 24788516, 25971333]; KANSL2 (IntAct/CORUM) [PMID 14681455, 20018852, 24244196, 24788516, 25971333]; KANSL3 (IntAct/CORUM) [PMID 14681455, 20018852, 24244196, 24788516, 25971333]; KAT8 (IntAct/CORUM) [PMID 14681455, 15960975, 20018852, 24244196, 24788516, 25971333]; KMT2A (CORUM) [PMID 15960975]; LAS1L (CORUM) [PMID 15960975]; MCRS1 (IntAct/CORUM) [PMID 14681455, 15960975, 20018852, 24244196, 24788516, 25971333]; MGAM (CORUM) [PMID 15960975]; OGT (IntAct/CORUM) [PMID 14681455, 20018852, 24244196, 24788516, 25971333]; PELP1 (CORUM) [PMID 15960975]; PRPF31 (CORUM) [PMID 15960975]; RBBP5 (CORUM) [PMID 15960975]; RNF2 (CORUM) [PMID 15960975]; RUVBL1 (CORUM) [PMID 15960975]; SENP3 (CORUM) [PMID 15960975]; TAF1 (CORUM) [PMID 15960975]; TAF4 (CORUM) [PMID 15960975]; TAF6 (CORUM) [PMID 15960975].
PHF20 is in a complex with TAF7 (CORUM) [PMID 15960975]; TAF9 (CORUM) [PMID 15960975]; TEX10 (CORUM) [PMID 15960975]; WDR5 (IntAct/CORUM) [PMID 14681455, 15960975, 20018852, 24244196, 24788516, 25971333].